embryonic placenta development
Mus musculus, Gene Ontology annotations

The embryonically driven process whose specific outcome is the progression of the placenta over time, from its formation to the mature structure. The placenta is an organ of metabolic interchange between fetus and mother, partly of embryonic origin and partly of maternal origin.

Identifier: GO:0001892
Synonyms: fetal placenta development
Parent terms: is a embryonic organ development; part of in utero embryonic development; part of placenta development
Child terms with annotated genes: embryonic placenta morphogenesis (33); cell differentiation involved in embryonic placenta development (31); labyrinthine layer development (62); spongiotrophoblast layer development (15); cell proliferation involved in embryonic placenta development (2)
Aspect: biological process
Evidence codes: IDA direct assay; IGI genetic interaction; IMP mutant phenotype

Genes annotated directly (34):
- Cebpa (CCAAT/enhancer binding protein alpha): acts upstream of or within, IGI with Cebpb (results in development of extraembryonic component) PMID:15509779
- Pkd1 (polycystin 1, transient receptor potential channel interacting): involved in, IMP PMID:20862291
- Mir127 (microRNA 127): acts upstream of or within, IMP (has input Rtl1) PMID:26138477
- Cebpb (CCAAT/enhancer binding protein beta): acts upstream of or within, IGI with Cebpa (results in development of extraembryonic component) PMID:15509779
- Sap130 (Sin3A associated protein 130): acts upstream of or within, IGI with Pcdha9 PMID:34890862
- Hectd1 (HECT domain E3 ubiquitin protein ligase 1): acts upstream of or within, IMP (occurs in chorioallantoic placenta) PMID:24855001
- Rtl1 (retrotransposon Gaglike 1): acts upstream of or within, IMP PMID:26138477; IMP PMID:28111885
- Arnt (aryl hydrocarbon receptor nuclear translocator): acts upstream of or within, IMP (results in development of extraembryonic component) PMID:16287860
- Slc8a1 (solute carrier family 8 (sodium/calcium exchanger), member 1): acts upstream of or within, IMP PMID:21302256
- Bptf (bromodomain PHD finger transcription factor): acts upstream of or within, IMP (results in development of ectoplacental cone) PMID:18794365
- Sp1 (trans-acting transcription factor 1): acts upstream of or within, IGI with Sp3 (results in development of extraembryonic component) PMID:17584888; IGI with Sp3 (results in development of placenta) PMID:17584888
- Pkd2 (polycystin 2, transient receptor potential cation channel): acts upstream of or within, IMP (results in development of placenta) PMID:16301212 | involved in, IMP PMID:20862291
- Cited2 (Cbp/p300-interacting transactivator, with Glu/Asp-rich carboxy-terminal domain, 2): acts upstream of or within, IMP (results in development of extraembryonic component) PMID:16579983; IMP (results in development of placenta) PMID:16579983
- Csf2 (colony stimulating factor 2 (granulocyte-macrophage)): acts upstream of or within, IMP (results in development of placenta) PMID:19228596
- Spint1 (serine protease inhibitor, Kunitz type 1): acts upstream of or within, IMP (results in development of extraembryonic component) PMID:15964823; IMP (results in development of placenta) PMID:15964823
- Egfr (epidermal growth factor receptor): acts upstream of or within, IMP (results in development of extraembryonic component) PMID:7618084
- Sp3 (trans-acting transcription factor 3): acts upstream of or within, IGI with Sp1 (results in development of extraembryonic component) PMID:17584888; IGI with Sp1 (results in development of placenta) PMID:17584888
- Gata2 (GATA binding protein 2): acts upstream of or within, IMP (results in development of decidua) PMID:9043071
- Prdm1 (PR domain containing 1, with ZNF domain): acts upstream of or within, IMP (results in development of extraembryonic component) PMID:15750184
- Hif1a (hypoxia inducible factor 1, alpha subunit): acts upstream of or within, IGI with Epas1 (results in development of extraembryonic component) PMID:16287860; IMP (results in development of extraembryonic component) PMID:16287860
- Pdgfb (platelet derived growth factor subunit B): involved in, IMP PMID:15084468
- Foxd3 (forkhead box D3): acts upstream of or within, IMP PMID:16039639
- Epas1 (endothelial PAS domain protein 1): acts upstream of or within, IGI with Hif1a (results in development of extraembryonic component) PMID:16287860
- Igf2 (insulin-like growth factor 2): involved in, IMP PMID:12087403
- Hsf1 (heat shock factor 1): acts upstream of or within, IMP (results in development of extraembryonic component) PMID:10545106; IMP (results in development of placenta) PMID:10545106
- Tmed2 (transmembrane p24 trafficking protein 2): acts upstream of or within, IMP PMID:20178780
- Med1 (mediator complex subunit 1): acts upstream of or within, IMP PMID:14500757
- Ttpa (tocopherol (alpha) transfer protein): acts upstream of or within, IMP PMID:16014812
- Esrrb (estrogen related receptor, beta): acts upstream of or within, IMP (results in development of trophectoderm) PMID:9285590
- Pcdha9 (protocadherin alpha 9): acts upstream of or within, IGI with Sap130 PMID:34890862
- Tfeb (transcription factor EB): involved in, IMP PMID:9806910
- Taf10 (TATA-box binding protein associated factor 10): involved in, IMP PMID:28893950
- Nodal (nodal growth differentiation factor): acts upstream of or within, IMP (results in development of placenta) PMID:11456449
- Crxos (cone-rod homeobox, opposite strand): involved in, IDA PMID:21084569

Further genes annotated to more specific terms (83):
Adm, Akt1, Ascl2, Birc6, Bmp5, Bmp7, Ccn1, Cdkn1c, Cdx2, Cdx4, Cited1, Cts7, Cts8, Dnajb6, E2f7, E2f8, Egln1, Eomes, Erf, Esx1, Fbxw8, Fgfr2, Fzd5, Gab1, Gcm1,
Ggnbp2, Gjb5, Grb2, Grhl2, Hand1, Hes1, Hey1, Hey2, Hs6st1, Il10, Itga4, Itgav, Junb, Krt19, Krt8, Lef1, Lif, Llgl2, Map2k1, Mapk1, Mdfi, Ncoa1, Ncoa3, Ncoa6, Nfe2,
Nr2f2, Nsdhl, Ovol2, Pcdh12, Plac1, Plcd1, Plcd3, Plg, Plk4, Rbpj, Rspo3, Senp2, Setd2, Snai1, Socs3, Sox15, Spint2, St14, Stk3, Stk4, Syde1, Syna, Synb, Tex19.1, Trim28,
Vash1, Vash2, Vcam1, Wnt2, Wnt7b, Zfat, Zfp36l1, Zfp568
